Organism: Homo sapiens
Source: Enrichr library CCLE Proteomics 2020
Set type: proteins with high abundance in a cell line or tissue by mass spectrometry
Resource: https://portals.broadinstitute.org/ccle

Genes (415):
MORC2, ADNP2, ADAMTS1, KMO, MRC2, RTL1, KLK5, ACP2, ATRN, BAZ2A, DCX, SEMA3D, HOXA11, FBXL6, ZNF189, KAT8, ST6GALNAC2, TRIM71, CASP3, ZNF597, CPQ, TMEM94, U2SURP, ACOT1, SNRNP35,
SCAP, GK5, PCDHB8, CR1, STX5, SMAD2, IGFBP5, COPS7A, NXF2, GTF2IRD1, GABPB1, ITGB3BP, PLXNA3, NCKAP5, SGPL1, USP53, RARA, NEUROD1, EPB41L4A, NSF, DHX8, ATP11B, FAM171A2, EMD, ARHGAP21,
SPTLC2, MGRN1, ITGB1, SEMA3E, CCDC8, TPCN2, ST6GALNAC1, COX20, PTDSS1, NPR3, TRPS1, CLPTM1, TRAM1, COL12A1, ACOX3, SPECC1L, HSD11B2, H2AC21, DDX50, RUFY2, PEX6, ARL5B, SALL4, STAG1, FER,
CRISPLD2, GOSR2, HCFC2, TMX1, PPP1R3A, PLXNB3, EFHD1, KPNA6, ATP9B, CEP15, REEP3, TECPR2, DAAM1, PROM1, INHBE, PLCD1, CYP7B1, PCDHB2, RBL2, TAPBP, KLHL22, MACF1, ACKR3, VMP1, KTN1,
NLRP2, CEP131, ELN, CCNY, TRPM6, PHF20, SLC37A3, CRABP1, HNRNPU, ABCD4, CT45A5, MGP, CYB561, BLTP1, B3GALNT2, SCG5, RFC1, TOP2B, KCTD16, CHD9, ARL6IP6, PDLIM7, NSMCE4A, POC1A, PRR14,
PAQR3, POMT2, TMCC1, PSEN1, FAM111A, TRIM26, PEX11A, SLC2A10, DNAH5, CREBBP, H2AC4, WDHD1, DCAF5, SYS1, ATL2, ANKRD12, ZNF652, PAPOLG, ATAD2, TMCC2, TRNT1, STEAP4, TMX4, NSD3, TMC1,
TGFB2, HEPH, CDK8, GOPC, CACNB2, ANKRD35, SUSD5, SAMD4A, PCDHGC4, MYO7A, FAM151A, PALLD, ENPP5, MEN1, EMC9, GCNT2, ZNF532, ATL1, NOTCH2, ANKRD30A, GRP, HACD2, RAB31, CCNQ, RFC3,
ABCC8, SH3YL1, ABO, TBCCD1, TMEM67, B3GLCT, SDC4, CGAS, FUNDC2, TNC, DCBLD1, HLA-DQB1, STN1, LRRC53, SCFD1, NGFR, GOSR1, PXYLP1, PEX26, ACVR1B, ORM2, SLC27A6, KCNB2, UHRF1, KIAA1549,
CDS1, ACTA2, ZKSCAN2, RAB33B, RETREG3, ELOVL1, ARMC1, C6orf89, MUCL3, ORMDL1, TERF1, ZNF286B, STAT3, DMAP1, SETD5, PANK3, HDAC3, ITGB6, FKRP, CCND1, MEST, IL1R2, ATP6AP2, CXXC4, CUL4B,
ARL8B, TMBIM6, SEMA3C, RAB11FIP1, PRKCE, NSD1, RARRES1, PNMA5, TGFB3, ARL6IP1, TRIM13, MTG1, COL9A2, SYDE2, PEX13, SUMF1, PID1, UHRF2, FLNA, TRIP12, FGF13, KCTD10, POTEF, MSL3, PENK,
TMEM109, SCCPDH, TSPOAP1, CRYBG1, FZD7, SLC25A42, MAPK8, RTN2, NEK3, GOLGA4, LRRC7, EMC7, BPTF, INPP5A, FOXP4, EPHA2, STXBP5L, GLIPR1, CERS5, LIN9, ZMPSTE24, ACTN1, TMEM260, ING2, RNF139,
SLC46A1, PCDHB16, SLC10A7, PPIL2, SPCS1, MTPAP, CLCN2, ZMYM2, THBS1, SHC3, RXRB, MUM1, PLXDC2, FMO3, LRRC8E, PDE1C, PHYH, TMEM167A, SLC43A3, OAT, PLCL2, MGAT2, VWA1, NIPA2, PIEZO1,
ZNF827, H3-3A, ZDHHC20, BAZ1A, DUSP22, EFEMP1, CCDC6, SERPINA3, CNIH1, HOMER2, TFAM, CTBP2, PCDHGB2, ACOT4, PLCE1, TERF2, SNIP1, ATP11C, UFSP2, BCKDK, BHMT2, FADS2, EXD2, STARD3, ATF6B,
FBXL17, ONECUT2, NFIX, CCN1, ZNF627, FIGNL1, PADI2, ECHS1, HNRNPH3, PITRM1, SLC71A1, DERL1, CXCL6, ATF6, RIPK4, GLB1L, TSPYL5, LZTS3, HDAC1, F8, ABCA5, DNAJB14, ELAPOR2, DLGAP1, HLTF,
PIGW, MMP7, NR2C2, TMEM128, CCDC47, MYCL, C6orf47, VMA21, PCDHB10, ICE2, PIK3C2A, FAM241B, P3H4, EPM2AIP1, RRBP1, CDKN2AIP, FZD2, TLE4, ANPEP, CRBN, BTRC, PRP4K, VANGL2, ERG28, PTPRN2,
RAB18, DUSP14, COL1A1, MBTD1, SLC38A9, CSNK1D, TSPYL2, ZDHHC2, PSME3, SOX9, BLTP2, RAB1C, KNDC1, FITM2, GTF2I, TMEM131L, MTNAP1, APH1B, ALDH7A1, TRIM4, ELF2, MAGEA4, KLB, TMEM43, NUP210,
MORF4L1, EHMT1, ZMYND11, MFN1, DLX1, TOP2A, SETMAR, EXOG, SPTLC1, SYNE2, CCN2, MIEF2, CD14, SLITRK5, SP6

Gene set: HCC38 BREAST TenPx11
